Organism: Homo sapiens
Source: miEAA, TransmiR Transcription factors precursor

microRNAs (775):
hsa-let-7a-2, hsa-let-7a-3, hsa-let-7b, hsa-let-7g, hsa-let-7i, hsa-mir-100, hsa-mir-101-1, hsa-mir-101-2, hsa-mir-10392, hsa-mir-10393, hsa-mir-10394, hsa-mir-10395, hsa-mir-10396a, hsa-mir-10397, hsa-mir-10398, hsa-mir-10399, hsa-mir-103a-1, hsa-mir-103a-2, hsa-mir-10400, hsa-mir-10525, hsa-mir-10526, hsa-mir-106b, hsa-mir-10a, hsa-mir-11399, hsa-mir-11401,
hsa-mir-1180, hsa-mir-1181, hsa-mir-1183, hsa-mir-1184-1, hsa-mir-1200, hsa-mir-1205, hsa-mir-1207, hsa-mir-12119, hsa-mir-12122, hsa-mir-12124, hsa-mir-12127, hsa-mir-12129, hsa-mir-12130, hsa-mir-12136, hsa-mir-1224, hsa-mir-1225, hsa-mir-1226, hsa-mir-1227, hsa-mir-1228, hsa-mir-1229, hsa-mir-1233-1, hsa-mir-1233-2, hsa-mir-1234, hsa-mir-1236, hsa-mir-1238,
hsa-mir-124-2, hsa-mir-1244-1, hsa-mir-1248, hsa-mir-1249, hsa-mir-1253, hsa-mir-1255b-2, hsa-mir-125b-1, hsa-mir-1271, hsa-mir-1273c, hsa-mir-1278, hsa-mir-128-1, hsa-mir-1281, hsa-mir-1284, hsa-mir-1286, hsa-mir-1287, hsa-mir-1288, hsa-mir-1289-1, hsa-mir-129-2, hsa-mir-1290, hsa-mir-1291, hsa-mir-1292, hsa-mir-1293, hsa-mir-1294, hsa-mir-1296, hsa-mir-1301,
hsa-mir-1302-10, hsa-mir-1302-11, hsa-mir-1302-2, hsa-mir-1302-3, hsa-mir-1302-5, hsa-mir-1303, hsa-mir-1304, hsa-mir-1306, hsa-mir-1307, hsa-mir-132, hsa-mir-1322, hsa-mir-1343, hsa-mir-137, hsa-mir-139, hsa-mir-140, hsa-mir-141, hsa-mir-144, hsa-mir-146b, hsa-mir-1470, hsa-mir-147b, hsa-mir-152, hsa-mir-153-1, hsa-mir-1538, hsa-mir-1539, hsa-mir-15a,
hsa-mir-15b, hsa-mir-16-1, hsa-mir-16-2, hsa-mir-17, hsa-mir-181a-2, hsa-mir-181b-2, hsa-mir-181c, hsa-mir-181d, hsa-mir-182, hsa-mir-1825, hsa-mir-1843, hsa-mir-185, hsa-mir-186, hsa-mir-187, hsa-mir-18a, hsa-mir-190a, hsa-mir-191, hsa-mir-1913, hsa-mir-1914, hsa-mir-1915, hsa-mir-192, hsa-mir-193b, hsa-mir-194-2, hsa-mir-195, hsa-mir-196a-1,
hsa-mir-1976, hsa-mir-19a, hsa-mir-19b-1, hsa-mir-200c, hsa-mir-20a, hsa-mir-21, hsa-mir-210, hsa-mir-211, hsa-mir-2110, hsa-mir-212, hsa-mir-218-2, hsa-mir-219a-1, hsa-mir-22, hsa-mir-2276, hsa-mir-2277, hsa-mir-2278, hsa-mir-23a, hsa-mir-23b, hsa-mir-24-1, hsa-mir-24-2, hsa-mir-2467, hsa-mir-25, hsa-mir-2682, hsa-mir-26a-1, hsa-mir-26b,
hsa-mir-27a, hsa-mir-27b, hsa-mir-2861, hsa-mir-2909, hsa-mir-301a, hsa-mir-3064, hsa-mir-30b, hsa-mir-30c-1, hsa-mir-30d, hsa-mir-30e, hsa-mir-3115, hsa-mir-3120, hsa-mir-3121, hsa-mir-3122, hsa-mir-3124, hsa-mir-3125, hsa-mir-3128, hsa-mir-3130-2, hsa-mir-3131, hsa-mir-3133, hsa-mir-3135a, hsa-mir-3136, hsa-mir-3137, hsa-mir-3138, hsa-mir-3139,
hsa-mir-3140, hsa-mir-3143, hsa-mir-3146, hsa-mir-3150a, hsa-mir-3153, hsa-mir-3155a, hsa-mir-3155b, hsa-mir-3156-1, hsa-mir-3157, hsa-mir-3158-1, hsa-mir-3158-2, hsa-mir-3160-1, hsa-mir-3162, hsa-mir-3163, hsa-mir-3164, hsa-mir-3165, hsa-mir-3167, hsa-mir-3173, hsa-mir-3175, hsa-mir-3176, hsa-mir-3177, hsa-mir-3178, hsa-mir-3179-1, hsa-mir-3179-2, hsa-mir-3179-3,
hsa-mir-3179-4, hsa-mir-3180-1, hsa-mir-3180-2, hsa-mir-3180-3, hsa-mir-3180-4, hsa-mir-3180-5, hsa-mir-3181, hsa-mir-3183, hsa-mir-3184, hsa-mir-3188, hsa-mir-3189, hsa-mir-3192, hsa-mir-3196, hsa-mir-3198-2, hsa-mir-3199-2, hsa-mir-32, hsa-mir-3200, hsa-mir-320a, hsa-mir-320b-2, hsa-mir-324, hsa-mir-326, hsa-mir-330, hsa-mir-335, hsa-mir-339, hsa-mir-33a,
hsa-mir-340, hsa-mir-342, hsa-mir-3529, hsa-mir-3605, hsa-mir-361, hsa-mir-3610, hsa-mir-3611, hsa-mir-3613, hsa-mir-3614, hsa-mir-3615, hsa-mir-3618, hsa-mir-3619, hsa-mir-3646, hsa-mir-3648-2, hsa-mir-3649, hsa-mir-3651, hsa-mir-3652, hsa-mir-3654, hsa-mir-3655, hsa-mir-3657, hsa-mir-365a, hsa-mir-3661, hsa-mir-3662, hsa-mir-3665, hsa-mir-3667,
hsa-mir-3671, hsa-mir-3678, hsa-mir-3680-1, hsa-mir-3680-2, hsa-mir-3684, hsa-mir-3688-2, hsa-mir-3691, hsa-mir-3714, hsa-mir-378d-2, hsa-mir-3909, hsa-mir-3912, hsa-mir-3913-1, hsa-mir-3913-2, hsa-mir-3922, hsa-mir-3928, hsa-mir-3929, hsa-mir-3939, hsa-mir-3940, hsa-mir-3942, hsa-mir-3944, hsa-mir-3960, hsa-mir-3972, hsa-mir-3973, hsa-mir-423, hsa-mir-425,
hsa-mir-4252, hsa-mir-4256, hsa-mir-4258, hsa-mir-4260, hsa-mir-4263, hsa-mir-4287, hsa-mir-4292, hsa-mir-4295, hsa-mir-4296, hsa-mir-4306, hsa-mir-4315-1, hsa-mir-4315-2, hsa-mir-4316, hsa-mir-4323, hsa-mir-4326, hsa-mir-4421, hsa-mir-4422, hsa-mir-4424, hsa-mir-4425, hsa-mir-4434, hsa-mir-4435-1, hsa-mir-4435-2, hsa-mir-4437, hsa-mir-4438, hsa-mir-4440,
hsa-mir-4441, hsa-mir-4442, hsa-mir-4444-1, hsa-mir-4448, hsa-mir-4449, hsa-mir-4453, hsa-mir-4467, hsa-mir-4469, hsa-mir-4470, hsa-mir-4473, hsa-mir-4474, hsa-mir-4477a, hsa-mir-4478, hsa-mir-4480, hsa-mir-4482, hsa-mir-4485, hsa-mir-4489, hsa-mir-4492, hsa-mir-4496, hsa-mir-4498, hsa-mir-4499, hsa-mir-449a, hsa-mir-449b, hsa-mir-449c, hsa-mir-4503,
hsa-mir-4504, hsa-mir-4505, hsa-mir-4511, hsa-mir-4512, hsa-mir-4515, hsa-mir-4517, hsa-mir-4518, hsa-mir-4519, hsa-mir-451a, hsa-mir-451b, hsa-mir-4521, hsa-mir-4522, hsa-mir-4523, hsa-mir-4525, hsa-mir-4526, hsa-mir-4530, hsa-mir-4533, hsa-mir-454, hsa-mir-455, hsa-mir-4638, hsa-mir-4639, hsa-mir-4641, hsa-mir-4642, hsa-mir-4644, hsa-mir-4646,
hsa-mir-4648, hsa-mir-4651, hsa-mir-4653, hsa-mir-4655, hsa-mir-4656, hsa-mir-4657, hsa-mir-4658, hsa-mir-4659a, hsa-mir-4659b, hsa-mir-4660, hsa-mir-4663, hsa-mir-4664, hsa-mir-4665, hsa-mir-4666a, hsa-mir-4667, hsa-mir-4668, hsa-mir-4672, hsa-mir-4677, hsa-mir-4680, hsa-mir-4685, hsa-mir-4687, hsa-mir-4688, hsa-mir-4690, hsa-mir-4695, hsa-mir-4698,
hsa-mir-4700, hsa-mir-4706, hsa-mir-4707, hsa-mir-4710, hsa-mir-4712, hsa-mir-4714, hsa-mir-4720, hsa-mir-4721, hsa-mir-4723, hsa-mir-4727, hsa-mir-4730, hsa-mir-4731, hsa-mir-4732, hsa-mir-4736, hsa-mir-4738, hsa-mir-4739, hsa-mir-4741, hsa-mir-4745, hsa-mir-4748, hsa-mir-4749, hsa-mir-4750, hsa-mir-4751, hsa-mir-4753, hsa-mir-4754, hsa-mir-4755,
hsa-mir-4757, hsa-mir-4761, hsa-mir-4762, hsa-mir-4763, hsa-mir-4769, hsa-mir-4771-2, hsa-mir-4774, hsa-mir-4775, hsa-mir-4779, hsa-mir-4781, hsa-mir-4782, hsa-mir-4784, hsa-mir-4786, hsa-mir-4793, hsa-mir-4794, hsa-mir-4795, hsa-mir-4796, hsa-mir-4800, hsa-mir-4804, hsa-mir-484, hsa-mir-486-1, hsa-mir-491, hsa-mir-497, hsa-mir-4999, hsa-mir-499a,
hsa-mir-5000, hsa-mir-5001, hsa-mir-5003, hsa-mir-5004, hsa-mir-5006, hsa-mir-5009, hsa-mir-5010, hsa-mir-5047, hsa-mir-505, hsa-mir-5087, hsa-mir-5088, hsa-mir-5089, hsa-mir-5090, hsa-mir-5091, hsa-mir-5092, hsa-mir-5093, hsa-mir-5094, hsa-mir-511, hsa-mir-5187, hsa-mir-5188, hsa-mir-5190, hsa-mir-5191, hsa-mir-5192, hsa-mir-521-1, hsa-mir-522,
hsa-mir-544b, hsa-mir-548a-3, hsa-mir-548aa-2, hsa-mir-548ac, hsa-mir-548ag-2, hsa-mir-548al, hsa-mir-548am, hsa-mir-548an, hsa-mir-548aq, hsa-mir-548ar, hsa-mir-548as, hsa-mir-548at, hsa-mir-548aw, hsa-mir-548ay, hsa-mir-548b, hsa-mir-548d-1, hsa-mir-548d-2, hsa-mir-548e, hsa-mir-548l, hsa-mir-548o-2, hsa-mir-548p, hsa-mir-548s, hsa-mir-548t, hsa-mir-548u, hsa-mir-548v,
hsa-mir-550a-1, hsa-mir-550a-2, hsa-mir-551b, hsa-mir-553, hsa-mir-554, hsa-mir-555, hsa-mir-558, hsa-mir-5584, hsa-mir-5587, hsa-mir-5588, hsa-mir-562, hsa-mir-564, hsa-mir-567, hsa-mir-568, hsa-mir-5684, hsa-mir-569, hsa-mir-5690, hsa-mir-5692c-2, hsa-mir-5695, hsa-mir-5696, hsa-mir-5697, hsa-mir-5698, hsa-mir-5703, hsa-mir-5706, hsa-mir-5708,
hsa-mir-571, hsa-mir-576, hsa-mir-5787, hsa-mir-579, hsa-mir-580, hsa-mir-581, hsa-mir-583, hsa-mir-584, hsa-mir-585, hsa-mir-586, hsa-mir-588, hsa-mir-589, hsa-mir-590, hsa-mir-591, hsa-mir-593, hsa-mir-597, hsa-mir-598, hsa-mir-601, hsa-mir-606, hsa-mir-6068, hsa-mir-607, hsa-mir-6070, hsa-mir-6073, hsa-mir-6077, hsa-mir-6079,
hsa-mir-608, hsa-mir-6080, hsa-mir-6081, hsa-mir-6084, hsa-mir-609, hsa-mir-611, hsa-mir-612, hsa-mir-6124, hsa-mir-6125, hsa-mir-613, hsa-mir-6132, hsa-mir-6133, hsa-mir-614, hsa-mir-615, hsa-mir-616, hsa-mir-619, hsa-mir-620, hsa-mir-621, hsa-mir-623, hsa-mir-624, hsa-mir-625, hsa-mir-627, hsa-mir-628, hsa-mir-629, hsa-mir-630,
hsa-mir-632, hsa-mir-636, hsa-mir-637, hsa-mir-638, hsa-mir-639, hsa-mir-640, hsa-mir-643, hsa-mir-644a, hsa-mir-646, hsa-mir-647, hsa-mir-648, hsa-mir-6499, hsa-mir-6500, hsa-mir-6501, hsa-mir-6502, hsa-mir-6505, hsa-mir-6506, hsa-mir-6508, hsa-mir-6509, hsa-mir-6511a-1, hsa-mir-6511a-2, hsa-mir-6511a-3, hsa-mir-6511b-1, hsa-mir-6512, hsa-mir-6513,
hsa-mir-6514, hsa-mir-6515, hsa-mir-6516, hsa-mir-6529, hsa-mir-658, hsa-mir-659, hsa-mir-661, hsa-mir-663a, hsa-mir-664a, hsa-mir-664b, hsa-mir-671, hsa-mir-6719, hsa-mir-6721, hsa-mir-6726, hsa-mir-6727, hsa-mir-6728, hsa-mir-6729, hsa-mir-6730, hsa-mir-6732, hsa-mir-6733, hsa-mir-6734, hsa-mir-6735, hsa-mir-6736, hsa-mir-6737, hsa-mir-6739,
hsa-mir-6741, hsa-mir-6743, hsa-mir-6748, hsa-mir-6751, hsa-mir-6752, hsa-mir-6753, hsa-mir-6754, hsa-mir-6755, hsa-mir-6756, hsa-mir-6758, hsa-mir-6759, hsa-mir-6760, hsa-mir-6761, hsa-mir-6762, hsa-mir-6763, hsa-mir-6764, hsa-mir-6766, hsa-mir-6767, hsa-mir-6768, hsa-mir-6769a, hsa-mir-6769b, hsa-mir-6770-1, hsa-mir-6770-2, hsa-mir-6770-3, hsa-mir-6773,
hsa-mir-6774, hsa-mir-6775, hsa-mir-6776, hsa-mir-6779, hsa-mir-6780a, hsa-mir-6780b, hsa-mir-6781, hsa-mir-6782, hsa-mir-6783, hsa-mir-6784, hsa-mir-6785, hsa-mir-6786, hsa-mir-6787, hsa-mir-6789, hsa-mir-6790, hsa-mir-6791, hsa-mir-6793, hsa-mir-6794, hsa-mir-6796, hsa-mir-6797, hsa-mir-6798, hsa-mir-6799, hsa-mir-6800, hsa-mir-6801, hsa-mir-6802,
hsa-mir-6803, hsa-mir-6804, hsa-mir-6805, hsa-mir-6806, hsa-mir-6809, hsa-mir-6810, hsa-mir-6811, hsa-mir-6815, hsa-mir-6816, hsa-mir-6817, hsa-mir-6818, hsa-mir-6819, hsa-mir-6820, hsa-mir-6821, hsa-mir-6823, hsa-mir-6824, hsa-mir-6825, hsa-mir-6826, hsa-mir-6827, hsa-mir-6829, hsa-mir-6831, hsa-mir-6832, hsa-mir-6833, hsa-mir-6835, hsa-mir-6836,
hsa-mir-6837, hsa-mir-6839, hsa-mir-6840, hsa-mir-6842, hsa-mir-6844, hsa-mir-6846, hsa-mir-6847, hsa-mir-6848, hsa-mir-6849, hsa-mir-6850, hsa-mir-6852, hsa-mir-6853, hsa-mir-6854, hsa-mir-6855, hsa-mir-6856, hsa-mir-6857, hsa-mir-6858, hsa-mir-6859-1, hsa-mir-6859-3, hsa-mir-6861, hsa-mir-6862-1, hsa-mir-6862-2, hsa-mir-6864, hsa-mir-6865, hsa-mir-6866,
hsa-mir-6867, hsa-mir-6868, hsa-mir-6869, hsa-mir-6871, hsa-mir-6872, hsa-mir-6874, hsa-mir-6876, hsa-mir-6877, hsa-mir-6878, hsa-mir-6879, hsa-mir-6881, hsa-mir-6882, hsa-mir-6883, hsa-mir-6884, hsa-mir-6885, hsa-mir-6886, hsa-mir-6887, hsa-mir-6888, hsa-mir-6889, hsa-mir-6893, hsa-mir-6894, hsa-mir-6895, hsa-mir-7-1, hsa-mir-7106, hsa-mir-7107,
hsa-mir-7109, hsa-mir-7111, hsa-mir-7112, hsa-mir-7150, hsa-mir-7153, hsa-mir-7161, hsa-mir-744, hsa-mir-759, hsa-mir-760, hsa-mir-761, hsa-mir-762, hsa-mir-769, hsa-mir-770, hsa-mir-7705, hsa-mir-7843, hsa-mir-7844, hsa-mir-7851, hsa-mir-7852, hsa-mir-7855, hsa-mir-7856, hsa-mir-7974, hsa-mir-7976, hsa-mir-7977, hsa-mir-8055, hsa-mir-8063,
hsa-mir-8070, hsa-mir-8072, hsa-mir-8074, hsa-mir-8075, hsa-mir-8077, hsa-mir-8085, hsa-mir-8086, hsa-mir-877, hsa-mir-9-2, hsa-mir-9-3, hsa-mir-922, hsa-mir-92a-1, hsa-mir-92b, hsa-mir-93, hsa-mir-933, hsa-mir-935, hsa-mir-937, hsa-mir-939, hsa-mir-941-1, hsa-mir-941-2, hsa-mir-941-3, hsa-mir-941-4, hsa-mir-941-5, hsa-mir-943, hsa-mir-95

microRNA set: KLF1
